# TG(22:2(13Z,16Z)/22:4(7Z,10Z,13Z,16Z)/20:4(8Z,11Z,14Z,17Z))

Organism: Homo sapiens
Source: Harmonizome dataset HMDB Metabolites of Enzymes
Set type: metabolite
Association: protein-metabolite associations by manual literature curation
Measurement: association by literature curation

Genes (34):
- APOA1 (apolipoprotein A1)
- APOA4 (apolipoprotein A4)
- APOA5 (apolipoprotein A5)
- APOB (apolipoprotein B)
- APOC3 (apolipoprotein C3)
- APOE (apolipoprotein E)
- CD36 (CD36 molecule (CD36 blood group))
- CEL (carboxyl ester lipase)
- CES1 (carboxylesterase 1)
- CETP (cholesteryl ester transfer protein)
- CPT1A (carnitine palmitoyltransferase 1A)
- CPT1B (carnitine palmitoyltransferase 1B)
- CPT2 (carnitine palmitoyltransferase 2)
- DGAT1 (diacylglycerol O-acyltransferase 1)
- DGAT2 (diacylglycerol O-acyltransferase 2)
- LIPA (lipase A, lysosomal acid type)
- LIPC (lipase C, hepatic type)
- LIPE (lipase E, hormone sensitive type)
- LIPF (lipase F, gastric type)
- LIPG (lipase G, endothelial type)
- LPL (lipoprotein lipase)
- MGLL (monoglyceride lipase)
- MOGAT1 (monoacylglycerol O-acyltransferase 1)
- MOGAT2 (monoacylglycerol O-acyltransferase 2)
- MOGAT3 (monoacylglycerol O-acyltransferase 3)
- MTTP (microsomal triglyceride transfer protein)
- P4HB (prolyl 4-hydroxylase subunit beta)
- PLB1 (phospholipase B1)
- PNLIP (pancreatic lipase)
- PNLIPRP1 (pancreatic lipase related protein 1)
- PNLIPRP2 (pancreatic lipase related protein 2 (gene/pseudogene))
- PNPLA3 (patatin like domain 3, 1-acylglycerol-3-phosphate O-acyltransferase)
- PNPLA4 (patatin like domain 4, phospholipase and triacylglycerol lipase)
- SLC27A1 (solute carrier family 27 member 1)

Link: http://www.hmdb.ca/metabolites/HMDB54556
